EIF3H (Homo sapiens): relations recorded in curated interaction databases

EIF3H interacts with AARS1 (HPRD) [PMID 16263121]; ABCE1 (IntAct/BioGRID) [PMID 19615732, 35271311]; ABI1 (IntAct/BioGRID) [PMID 32296183]; ABI2 (IntAct/BioGRID) [PMID 25416956, 29892012]; ABI3 (IntAct/BioGRID/HPRD) [PMID 16189514, 19060904, 25416956, 32296183]; ACBD5 (BioGRID) [PMID 34079125]; ACTB (BioGRID) [PMID 32269044]; ACTG1 (HPRD) [PMID 16263121]; ACTN1 (HPRD) [PMID 16263121]; ACTR3 (BioGRID) [PMID 32269044]; ADGRB1 (IntAct/BioGRID) [PMID 19615732]; AHCY (IntAct) [PMID 28877994]; AIFM1 (BioGRID) [PMID 32269044]; ALDOA (HPRD) [PMID 16263121]; ANGEL1 (BioGRID) [PMID 24981860]; ANLN (BioGRID) [PMID 31586073]; ARIH1 (BioGRID) [PMID 35831314]; ARPC5 (IntAct/BioGRID) [PMID 19615732]; ASCC3 (IntAct) [PMID 19615732]; ATG13 (BioGRID) [PMID 35271311]; ATG16L1 (BioGRID) [PMID 30196744]; ATG4B (BioGRID) [PMID 35271311]; BAG6 (IntAct/BioGRID) [PMID 26496610]; BAP1 (BioGRID) [PMID 35446349]; BCAR1 (IntAct) [PMID 28007913].
EIF3H interacts with BIRC3 (BioGRID) [PMID 30948266]; BMI1 (IntAct/BioGRID) [PMID 34316702]; BRCA1 (BioGRID) [PMID 26831064]; CALD1 (BioGRID) [PMID 35271311]; CALM1 (BioGRID) [PMID 35271311]; CALM2 (BioGRID) [PMID 35271311]; CALM3 (BioGRID) [PMID 35271311]; CAPZB (BioGRID) [PMID 35271311]; CCDC85B (IntAct/BioGRID/HPRD) [PMID 16189514]; CCNF (BioGRID) [PMID 33729478]; CCT3 (BioGRID) [PMID 35831314]; CD74 (IntAct/BioGRID) [PMID 30833792]; CD81 (BioGRID) [PMID 23463506]; CDK11A (BioGRID) [PMID 36736316]; CDK11B (BioGRID) [PMID 36736316]; CDK12 (BioGRID) [PMID 36736316]; CDK2 (BioGRID) [PMID 21319273]; CFTR (IntAct) [PMID 29924966, 36012204]; CIC (BioGRID) [PMID 29844126]; CLTC (BioGRID) [PMID 32269044]; COPS5 (BioGRID) [PMID 26344197]; CPNE2 (IntAct/BioGRID) [PMID 28514442, 33961781]; CSNK2A1 (IntAct/BioGRID) [PMID 19615732, 26344197, 32707033, 35271311, 36736316]; CSNK2A2 (IntAct/BioGRID) [PMID 19615732, 32707033, 35271311, 35831314, 36736316]; CSNK2A3 (BioGRID) [PMID 36736316].
EIF3H interacts with CSNK2B (IntAct/BioGRID) [PMID 19615732]; CTTN (IntAct/BioGRID) [PMID 28877994, 32269044]; CUL4A (BioGRID) [PMID 32235678]; CYLD (BioGRID) [PMID 27591049]; DCAF6 (BioGRID) [PMID 35831314]; DCP1A (BioGRID) [PMID 32269044]; DDX21 (BioGRID) [PMID 35271311]; DDX3X (IntAct/BioGRID) [PMID 18628297, 29395067, 35831314]; DDX6 (BioGRID) [PMID 35271311]; DDX60 (IntAct/BioGRID) [PMID 30833792]; DHX29 (BioGRID) [PMID 32269044]; DISC1 (BIND/IntAct/BioGRID/HPRD) [PMID 12812986, 17043677, 31413325]; DNAJA1 (BioGRID) [PMID 32269044]; DRG1 (BioGRID) [PMID 35271311]; ECT2 (BioGRID) [PMID 31586073]; EDC3 (BioGRID) [PMID 32269044]; EEF1A1 (BioGRID) [PMID 32269044]; EEF2 (HPRD) [PMID 16263121]; EFTUD2 (BioGRID) [PMID 28515276]; EIF1B (IntAct/BioGRID) [PMID 17353931]; EIF2S3 (BioGRID) [PMID 35271311]; EIF3A (IntAct/DIP/BioGRID/HPRD) [PMID 9822659, 14519125, 17353931, 18599441, 19615732, 22863883 and 9 more]; EIF3B (IntAct/DIP/BioGRID/HPRD) [PMID 9822659, 14519125, 18599441, 18628297, 19615732, 22939629 and 8 more]; EIF3C (IntAct/DIP/BioGRID/HPRD) [PMID 9822659, 14519125, 18599441, 19615732, 22863883, 22939629 and 8 more]; EIF3CL (IntAct/BioGRID) [PMID 26186194, 26344197, 28514442, 30021884, 33961781].
EIF3H interacts with EIF3D (IntAct/DIP/BioGRID/HPRD) [PMID 9822659, 14519125, 18599441, 19615732, 22190034, 22863883 and 9 more]; EIF3E (IntAct/DIP/BioGRID/HPRD) [PMID 9822659, 14519125, 17403899, 18599441, 19615732, 22863883 and 11 more]; EIF3F (IntAct/DIP/BioGRID/HPRD) [PMID 9822659, 14519125, 18599441, 19615732, 19748344, 22939629 and 9 more]; EIF3FP3 (BioGRID) [PMID 19615732]; EIF3G (IntAct/DIP/BioGRID/HPRD) [PMID 9822659, 14519125, 18599441, 19615732, 22939629, 24981860 and 7 more]; EIF3I (IntAct/DIP/BioGRID/HPRD) [PMID 9822659, 14519125, 18599441, 19615732, 22939629, 24981860 and 6 more]; EIF3J (IntAct/DIP/BioGRID/HPRD) [PMID 9822659, 14519125, 18599441, 19615732, 23623729, 35831314]; EIF3K (IntAct/DIP/BioGRID/HPRD) [PMID 14519125, 18599441, 19615732, 22939629, 23623729, 24981860 and 6 more]; EIF3L (IntAct/DIP/BioGRID) [PMID 18599441, 19615732, 22863883, 22939629, 23623729, 24981860 and 6 more]; EIF3M (IntAct/DIP/BioGRID/HPRD) [PMID 16263121, 17403899, 18599441, 19615732, 19748344, 22939629 and 9 more]; EIF4A1 (IntAct/BioGRID) [PMID 28514442, 33961781]; EIF4A2 (IntAct/BioGRID) [PMID 17353931, 19615732, 24981860, 29395067]; EIF4B (IntAct/BioGRID) [PMID 19615732, 29228324, 32269044]; EIF4E (IntAct/BioGRID) [PMID 19615732, 24981860]; EIF4E2 (IntAct) [PMID 19615732]; EIF4EBP1 (BioGRID) [PMID 24981860]; EIF4EBP2 (BioGRID) [PMID 24981860]; EIF4ENIF1 (BioGRID) [PMID 24981860]; EIF4G1 (IntAct/BioGRID) [PMID 19615732, 24248602, 24981860, 32269044]; EIF4G2 (IntAct) [PMID 19615732]; EIF4G3 (IntAct/BioGRID) [PMID 19615732, 24981860]; EIF5 (BioGRID) [PMID 35271311]; ELOVL5 (BioGRID) [PMID 34079125]; EMC9 (BioGRID) [PMID 35271311]; ENY2 (BioGRID) [PMID 35271311].
EIF3H interacts with EP300 (BioGRID) [PMID 33742100]; ESR1 (IntAct/BioGRID) [PMID 31527615]; ESR2 (BioGRID) [PMID 29509190]; EZH2 (BioGRID) [PMID 27634302]; FAS (BioGRID) [PMID 34917906]; FASN (HPRD) [PMID 16263121]; FLNA (HPRD) [PMID 16263121]; G3BP1 (BioGRID) [PMID 26777405]; G3BP2 (BioGRID) [PMID 35271311]; GABRA1 (BioGRID) [PMID 36030824]; GAPDH (HPRD) [PMID 16263121]; GCA (IntAct) [PMID 19615732]; GIGYF1 (BioGRID) [PMID 33961781]; GNAI2 (HPRD) [PMID 16263121]; GPBP1L1 (IntAct/BioGRID) [PMID 28514442, 33961781]; GSPT1 (BioGRID) [PMID 35271311]; HADHB (BioGRID) [PMID 32269044]; HDLBP (BioGRID) [PMID 32269044]; HECW2 (BioGRID) [PMID 24163370]; HERC2 (IntAct/BioGRID) [PMID 25476789, 29426014, 30279242]; HEXIM1 (BioGRID) [PMID 29845934]; HLA-B (IntAct) [PMID 17353931]; HMG20A (BioGRID) [PMID 35831314]; HNRNPA1 (BioGRID) [PMID 25324306]; HNRNPL (BioGRID) [PMID 32269044].
EIF3H interacts with HNRNPM (BioGRID) [PMID 32269044]; HNRNPU (BioGRID) [PMID 32269044]; HSP90AA1 (BioGRID) [PMID 16263121]; HSP90AB1 (IntAct/BioGRID/HPRD) [PMID 16263121]; HSPA1A (HPRD) [PMID 16263121]; HSPA1B (HPRD) [PMID 16263121]; HSPA9 (BioGRID) [PMID 32269044]; HSPH1 (HPRD) [PMID 16263121]; IARS2 (HPRD) [PMID 16263121]; ICAM1 (BioGRID) [PMID 23463506]; IGSF8 (BioGRID) [PMID 23463506]; ILF3 (BioGRID) [PMID 32269044, 35271311]; IMMT (IntAct) [PMID 19615732]; IPO7 (BioGRID) [PMID 35831314]; KIF11 (BioGRID) [PMID 32269044]; KIF14 (BioGRID) [PMID 31586073]; KLF15 (IntAct/BioGRID) [PMID 35140242]; KLF16 (IntAct/BioGRID) [PMID 35140242]; KLF8 (IntAct/BioGRID) [PMID 35140242]; KPNB1 (BioGRID) [PMID 35831314]; KRT18 (BioGRID) [PMID 32269044]; KRT73 (BioGRID) [PMID 32269044]; KRT9 (BioGRID) [PMID 32269044]; L1TD1 (IntAct) [PMID 25702638]; LARP7 (BioGRID) [PMID 29845934].
EIF3H interacts with LDHA (HPRD) [PMID 16263121]; LIMA1 (IntAct/BioGRID) [PMID 26496610]; LMNB1 (BioGRID) [PMID 32269044]; LNX1 (BioGRID) [PMID 29121065]; LRRC47 (BioGRID) [PMID 32269044]; LRRK2 (IntAct) [PMID 31046837]; LTV1 (BioGRID) [PMID 32269044]; LYAR (BioGRID) [PMID 32269044]; MAPT (IntAct) [PMID 35063084]; MAVS (BioGRID) [PMID 30410068]; MCC (IntAct) [PMID 17353931]; MDH1 (HPRD) [PMID 16263121]; MEPCE (BioGRID) [PMID 29845934]; METAP2 (BioGRID) [PMID 35271311]; METTL3 (BioGRID) [PMID 30232453]; MGMT (BioGRID) [PMID 16226712]; MINDY4 (BioGRID) [PMID 29795372]; MKI67 (IntAct/BioGRID) [PMID 26949251]; MTHFD1 (HPRD) [PMID 16263121]; MTREX (BioGRID) [PMID 26344197]; MVP (BioGRID) [PMID 32269044]; MYC (BioGRID) [PMID 36424410]; MYG1 (HPRD) [PMID 16263121]; MYH9 (HPRD) [PMID 16263121]; NAA38 (BioGRID) [PMID 33961781].
EIF3H interacts with NANS (HPRD) [PMID 16263121]; NAP1L1 (BioGRID) [PMID 26344197, 32269044]; NAP1L4 (BioGRID) [PMID 35831314]; NAPA (IntAct) [PMID 28877994]; NAPG (IntAct) [PMID 28877994]; NCAPH (BioGRID) [PMID 35271311]; NCK2 (IntAct/BioGRID) [PMID 25416956, 32296183]; NCL (BioGRID) [PMID 32269044]; NFX1 (BioGRID) [PMID 31059266]; NKX1-1 (IntAct) [PMID 19615732]; NPM1 (BioGRID) [PMID 23402259, 35831314]; NTRK1 (BioGRID) [PMID 25921289]; NUMA1 (BioGRID/HPRD) [PMID 16263121, 26344197]; ODF2 (IntAct) [PMID 35709258]; PA2G4 (BioGRID) [PMID 32269044]; PAEP (BioGRID) [PMID 33961781]; PAN2 (BioGRID) [PMID 23398456]; PAXIP1 (BioGRID) [PMID 22990118]; PDCD4 (BioGRID) [PMID 26344197]; PDZD8 (BioGRID) [PMID 35271311]; PEBP1 (IntAct/BioGRID) [PMID 31980649]; PGK1 (HPRD) [PMID 16263121]; PHGDH (IntAct) [PMID 28877994]; PKM (HPRD) [PMID 16263121]; PLEKHA4 (BioGRID) [PMID 31091453].
EIF3H interacts with PLEKHA7 (IntAct) [PMID 28877994]; POLR1E (IntAct) [PMID 17353931]; PPP1R15A (IntAct) [PMID 29109149]; PRKAB1 (IntAct) [PMID 17353931]; PRKCZ (BioGRID) [PMID 29491746]; PRKDC (HPRD) [PMID 16263121]; PRKN (BioGRID) [PMID 32929329, 35256949, 35987950]; PRMT5 (BioGRID) [PMID 32269044]; PRRC2A (IntAct) [PMID 19615732]; PRRC2B (IntAct/BioGRID) [PMID 19615732, 26186194, 28514442, 33961781]; PSAT1 (HPRD) [PMID 16263121]; PSMB5 (HPRD) [PMID 16263121]; PSMD12 (IntAct/BioGRID) [PMID 28514442, 33961781]; PSPC1 (BioGRID) [PMID 35271311]; PTCD3 (BioGRID) [PMID 35831314]; PUF60 (BioGRID) [PMID 32269044]; RAB5A (IntAct/BioGRID) [PMID 31980649]; RACK1 (BioGRID) [PMID 35271311]; RAF1 (IntAct) [PMID 37045861]; RARA (BioGRID) [PMID 23402259, 35831314]; RBM39 (BioGRID) [PMID 28302793, 32269044]; RBM42 (BioGRID) [PMID 35271311]; RBM8A (BioGRID) [PMID 35271311]; RECQL4 (BioGRID) [PMID 29229926]; RIGI (BioGRID) [PMID 32513696].
EIF3H interacts with RPL11 (BioGRID) [PMID 35271311]; RPL4 (BioGRID) [PMID 32269044]; RPL5 (BioGRID/HPRD) [PMID 16263121, 35271311]; RPL6 (BioGRID) [PMID 32867821]; RPL7 (HPRD) [PMID 16263121]; RPLP0 (HPRD) [PMID 16263121]; RPN1 (IntAct) [PMID 28877994]; RPRD1B (IntAct) [PMID 28877994]; RPS11 (BioGRID) [PMID 35271311]; RPS16 (BioGRID) [PMID 35271311]; RPS20 (BioGRID) [PMID 22863883]; RPS3A (HPRD) [PMID 16263121]; RPS4X (HPRD) [PMID 16263121]; RPS6 (HPRD) [PMID 16263121]; RPS6KB1 (BioGRID) [PMID 16286006]; RPS9 (BioGRID) [PMID 22863883]; RPSA (IntAct/HPRD) [PMID 16263121, 28877994]; RRBP1 (IntAct) [PMID 28877994]; RRM1 (BioGRID) [PMID 35831314]; RSF1 (BioGRID) [PMID 35831314]; RSPH9 (IntAct/BioGRID) [PMID 26186194, 28514442, 33961781]; RSPRY1 (IntAct) [PMID 28877994]; SAFB (IntAct) [PMID 28877994]; SART3 (BioGRID) [PMID 35831314]; SCYL2 (BioGRID) [PMID 32269044].
EIF3H interacts with SDC4 (IntAct) [PMID 28877994]; SEC13 (IntAct) [PMID 28877994]; SEC23A (IntAct) [PMID 28877994]; SEC23B (IntAct) [PMID 28877994]; SEC24C (IntAct) [PMID 28877994]; SEH1L (IntAct) [PMID 28877994]; SEMA7A (IntAct) [PMID 28877994]; SEPHS1 (IntAct) [PMID 28877994]; SEPTIN2 (IntAct) [PMID 28877994]; SEPTIN7 (IntAct) [PMID 28877994]; SERBP1 (BioGRID) [PMID 32269044]; SERF2 (HPRD) [PMID 16263121]; SERPINH1 (IntAct) [PMID 28877994]; SET (IntAct) [PMID 28877994]; SETD1A (IntAct) [PMID 28877994]; SF1 (IntAct) [PMID 28877994]; SFN (BioGRID) [PMID 17361185]; SFPQ (IntAct) [PMID 28877994]; SGF29 (IntAct) [PMID 28877994]; SGTA (IntAct) [PMID 28877994]; SH3GL1 (IntAct) [PMID 28877994]; SH3KBP1 (IntAct) [PMID 28877994]; SHKBP1 (IntAct) [PMID 28877994]; SIPA1L3 (IntAct) [PMID 28877994]; SLBP (IntAct) [PMID 28877994].
EIF3H interacts with SLC25A13 (BioGRID) [PMID 32269044]; SLFN11 (BioGRID) [PMID 33863777]; SMN1 (IntAct) [PMID 28877994]; SMN2 (IntAct) [PMID 28877994]; SMTN (IntAct) [PMID 28877994]; SMURF1 (BioGRID) [PMID 23184937]; SNAI1 (BioGRID) [PMID 32867821]; SNRNP70 (IntAct) [PMID 28877994]; SNW1 (IntAct) [PMID 20467437, 28877994]; SNX9 (IntAct) [PMID 28877994]; SOD1 (IntAct/BioGRID) [PMID 29128334]; SORBS1 (IntAct) [PMID 28877994]; SORBS2 (IntAct/BioGRID) [PMID 28877994, 32296183]; SORBS3 (IntAct/BioGRID) [PMID 25416956, 32296183]; SPINT1 (IntAct) [PMID 28877994]; SPTAN1 (IntAct/HPRD) [PMID 16263121, 28877994]; SPTBN1 (IntAct/BioGRID) [PMID 21866423, 28877994]; SQSTM1 (IntAct) [PMID 28877994]; SRC (IntAct) [PMID 28877994]; SRP19 (BioGRID) [PMID 35271311]; SRP68 (BioGRID) [PMID 32269044, 35271311]; SRP72 (BioGRID) [PMID 35271311]; SRP9 (BioGRID) [PMID 35271311]; SRRM1 (BioGRID) [PMID 16159877]; SRRM2 (IntAct/BioGRID) [PMID 16159877, 28877994].
EIF3H interacts with SRRT (IntAct) [PMID 28877994]; SSB (BioGRID) [PMID 32269044, 35271311]; SSR1 (IntAct) [PMID 28877994]; SSRP1 (BioGRID) [PMID 35271311]; STAU1 (BioGRID) [PMID 36232890]; STIP1 (BioGRID) [PMID 33239621]; STOML2 (IntAct) [PMID 28877994]; STON2 (IntAct) [PMID 28877994]; SWSAP1 (IntAct) [PMID 31665741]; TADA2A (BioGRID) [PMID 20508642]; TARDBP (BioGRID) [PMID 20020773]; TCP1 (BioGRID/HPRD) [PMID 16263121, 35831314]; TIPARP (BioGRID) [PMID 35439318]; TMEM203 (BioGRID) [PMID 19615732]; TNIK (IntAct) [PMID 17353931]; TOP1 (BioGRID) [PMID 35271311]; TOP2A (BioGRID) [PMID 35271311]; TP53 (BioGRID) [PMID 29653964, 32807901]; TPM3 (HPRD) [PMID 16263121]; TPT1 (IntAct) [PMID 27607350]; TRIM67 (BioGRID) [PMID 36215168]; TUBA1B (BioGRID) [PMID 32269044]; TUFM (BioGRID) [PMID 32269044]; UBA1 (HPRD) [PMID 16263121]; UBC (BioGRID) [PMID 16196087, 32269044].
EIF3H interacts with UBE2M (BioGRID) [PMID 28581483]; UNK (BioGRID) [PMID 25737280]; USP3 (IntAct/BioGRID) [PMID 19615732]; VIRMA (BioGRID) [PMID 29507755]; WDR48 (IntAct/BioGRID) [PMID 19615732]; WWP2 (BioGRID) [PMID 31048545]; XPO1 (BioGRID/HPRD) [PMID 16263121, 26673895]; XRCC6 (BioGRID) [PMID 32269044]; YAP1 (BioGRID) [PMID 32269044]; YBX1 (BioGRID) [PMID 32269044]; YTHDF2 (BioGRID) [PMID 22863883]; ZFP36L2 (BioGRID) [PMID 29449217]; ZNF598 (BioGRID) [PMID 28685749]; ZRANB1 (BioGRID) [PMID 35944360].
EIF3H is in a complex with EIF3A (IntAct/CORUM) [PMID 14519125, 14681455, 16920360, 17322308]; EIF3B (IntAct/CORUM) [PMID 14519125, 14681455, 16920360, 17322308]; EIF3C (IntAct/CORUM) [PMID 14519125, 14681455, 16920360, 17322308]; EIF3D (IntAct/CORUM) [PMID 14519125, 14681455, 16920360, 17322308]; EIF3E (IntAct/CORUM) [PMID 14519125, 14681455, 16920360, 17322308]; EIF3F (IntAct/CORUM) [PMID 14519125, 14681455, 16920360, 17322308]; EIF3G (IntAct/CORUM) [PMID 14519125, 14681455, 16920360, 17322308]; EIF3I (IntAct/CORUM) [PMID 14519125, 14681455, 16920360, 17322308]; EIF3J (IntAct/CORUM) [PMID 14519125, 14681455, 16920360, 17322308]; EIF3K (IntAct/CORUM) [PMID 14519125, 14681455, 16920360, 17322308]; EIF3L (IntAct/CORUM) [PMID 14519125, 14681455, 16920360, 17322308]; EIF3M (IntAct/CORUM) [PMID 14681455, 16920360, 17322308].